GO term: COPII-coated vesicle budding
Species: Candida albicans SC5314
Database: Gene Ontology annotations
Description: The evagination of an endoplasmic reticulum membrane, resulting in formation of a COPII-coated vesicle.
Identifier: GO:0090114
Parent terms: is a vesicle budding from membrane; part of endoplasmic reticulum to Golgi vesicle-mediated transport
Child terms with annotated genes: COPII vesicle coat assembly (2); COPII-coated vesicle cargo loading (6)
Aspect: biological process
Evidence codes: IBA biological aspect of ancestor; IEA electronic annotation

Genes annotated directly (2):
- SEC13 (GTPase-activating protein): involved in, IBA
- SEC23 (GTPase-activating protein): acts upstream of or within, IEA

Further genes annotated to more specific terms (7):
CAALFM_C203410WA SEC24 PGA63 SAR1 CAALFM_C302080WA CAALFM_C701660CA SEC12
